Set: DLX5
Species: Mus musculus
Database: Enrichr library JASPAR PWM Mouse 2025
Set type: genes with a predicted binding motif of a transcription factor near the promoter
Resource: https://jaspar.elixir.no/

Genes (1040):
A1cf Aadacl2 Aadacl4 Abcd2 Abhd12b Abtb3 Acod1 Acot1 Acox3 Acsm1 ACSM2B Actbl2 Actr8 Adcy8 Adgrf4 Adgrg4 Adh7 Adora3 Aga Agbl4 Agr2 Agtr1a Agtrap Akain1 Akap13
Akr1b10 Alas2 Aldh3a1 Alyref Amelx Angel2 Angptl1 Angptl3 Ankrd22 Ankrd37 Ankrd40cl Ankrd44 Ap4s1 Ap5m1 Apbb1ip Apol7a Apom Arap2 Arhgap36 Arhgap9 Arhgef33 Armcx1 Arsj Art4 Asb4
Ascc3 Asdurf Aspa Aspg Asxl2 Atg4a Atoh7 Atosa Atp10b Atp11b Atp5f1b Atp6v0d2 Atp6v1h Axdnd1 Bacc1 Bcl11b Bcl2a1a Bcl2l15 Blvra Bmx BOLA2B Borcs5 Bpifa1 Bpifc Brf2
Brms1l Bst2 Btf3l4 C2cd5 C4bp Cabs1 Calhm5 Capn6 Capsl Capza1 Capzb Cpb2 Cars2 Cask Casp1 Casp12 Catsperh Cbx1 Ccdc12 Ccdc17 Ccdc174 Ccdc179 Ccdc198 Ccdc201 CCL21 Ccnb2
Ccnc Ccnt1 Ccpg1 Ccr1 Cd200r1 Cd320 Cd3e Cd55 Cd83 Cdc42se1 Cdc5l Cdca5 Cdh19 Cdh9 Cdk14 Cdk4 Ceacam18 Cenpw Cep135 Cep295nl Cep43 Cerkl Ces1g CES2 Cetn2
Cfap144 Cfap58 Chchd3 Chchd4 Chd4 Chga Chi3l1 Chia1 Chka Chodl Chrm2 Chrna5 Cks2 CLCA4 Cldn20 CLDN34 Clec12a Clec2d CLEC4C Clk4 Clptm1 Clpx Cmtr2 Cnga1 Cnpy4
CNTNAP3C Col11a2 Colec10 Commd5 Cops2 Coq7 Cort Cox16 Cox17 Cpa1 Cpa2 Cpap Cplx4 Cpne2 Cpsf6 Creb5 Crisp3 Crls1 Crtc1 Cryl1 Cs Cspg5 Csrnp3 Csta1 Ctf1
Cubn Cuedc2 Cul2 Cwc22 Cxcl10 Cxcr1 Cxxc4 Cyb5b Cyp19a1 CYP2A7 CYP3A5 CYP4F2 CYP4F8 Dars2 Dbr1 Dcaf17 Dcakd Dctn2 Dcun1d1 Dcx Ddi1 Ddx18 Ddx3y Ddx54 Ddx55
Defa6 DEFB105B DEFB116 DEFB130B DEFB4B Dennd4a Dhrs3 Diaph2 Dkk4 Dlgap1 Dlk2 Dmap1 Dmd Dmtf1 Dnaaf3 Dnah5 Dnah6 DNAH7 Dnai3 Dnaja1 Dnajc22 Dock8 Dok7 Dppa2 Dpt
Dpy30 Drgx Dsg1a Dsg4 Dtd1 Dthd1 Dtna Dusp28 Dym E2f4 Ear3 Ebf2 Ecd Eci2 Ehbp1 Eif1ax Eif2d Eif4e Elavl4 Ell2 Elof1 Emilin1 Endov Epgn Ephx4
Erc2 Ercc5 Ermn Errfi1 ERVFRD-1 Esrrg Ext2 Eya1 Faim Fam149b Fam170b Fam228b FAM236B Fam43a Fam50b Fam53c FAM90A19 FAM9B Fancl Fasn Fat1 Fbln1 Fbxl5 Fbxw20 Fcer2a
Fchsd2 Fdcsp Fem1c Fgf10 Fgf13 Fhit Fjx1 Flg2 Flrt2 Fmn2 Fmo1 Fpr2 Frk Frmpd4 Fry Fshb Fuz Fyb1 Fyb2 Fyn Gal3st3 Galm Gatc Gc Gclc
Gclm Gdpd4 Gfral Ggact Gjb2 Gjd2 Gkn1 Glyat Gnat3 Gnl3l GOLGA8G Gp2 Gpr18 Gramd1c Grb14 Grid2 Gripap1 Grm5 Grxcr2 Gsdmc Gstm1 GYPE Gzmb H2ab2 H2al3
H2bc13 H2bc4 H4C15 Hao1 Havcr1 Hc Hcfc1r1 Hdac2 Hdac4 Hdac9 Hdgf Hectd3 Henmt1 Hexim2 Hikeshi Hmg20a Hmgxb4 Hmox2 Hnf1a Hnmt Hnrnpc Homer1 Hormad2 Hoxa3 Hoxb4
Hoxc11 Hsd3b1 Hspa9 Htr3b Huwe1 Ibsp Id2 Idi1 Ifi211 Ifit1bl2 Ifit3 Ifna7 Ift74 Il12b Il17d Il18 Il1rapl1 Il2 Il22 Il23r Immp2l Ing1 Insig2 Insyn2b Ipmk
Ipo7 Iqcj Ireb2 Irgm1 ISOC2 Itga10 Jkamp Jpt2 Kbtbd7 Kcnc3 Kcne4 Kcnip3 Kcnj13 Kcnj3 Kdm4c KHDC1L Kif2a Kitl Klb Klhdc1 Klhl24 Klhl31 Klhl7 Klk1 Klrb1
Klrc1 Knstrn Krt20 KRTAP10-11 Krtap11-1 KRTAP13-3 Krtap15-1 KRTAP4-12 KRTAP4-3 KRTAP4-5 Krtap5-2 Ktn1 Kynu L3mbtl1 Lama2 Lbx1 Lbx2 Lhfpl3 Lhfpl7 LILRB5 LIMS3 Liph Lipm Lman1 Lmbrd1
Lmln Lnx1 LOC112694756 LPA Lpar4 Lpar6 Lpin2 Lrif1 Lrrc39 Lrrc52 Lrrtm4 Lsm10 Lsm14a LY6S Lyzl6 M1ap M6pr Magea10 Mageb5 Mageb6-ps Malsu1 Maml2 Mamld1 Maob Map1b
Map3k4 Mapk14 Mapkap1 Mapre2 Mat2b Matcap2 Pcm1 MBD3L5 Mcts1 Mdm4 Med12 Med19 Med27 Med30 Med4 METTL2B Mettl9 Mfap1a Mgam2-ps Mknk2 Mlh3 Mmp12 Mmp13 Mmp27 Mocs1
Mogat1 Mok Mpz Mrgprx1 Mrnip Mrpl41 Mrpl50 Mrps2 Mrps33 Mrps35 Mrtfb MS4A6A Ms4a7 Ms4a8a Msantd5 Mstn Mtcl3 Mterf2 Mtfr2 Mtmr2 Mug2 Mycbp Myh1 Myo1e Myrfl
Naa20 Nalcn Nat8 Ndst4 Necap1 Nectin4 Nek4 Neurod1 Nfx1 Nhlh2 Nipsnap3a Nkx1-1 Nlrp14 Nlrp4e Nlrp9b Nmt1 Nop10 Notch2 Nox4 Nqo1 Nr2c2 Nr4a2 Nrde2 Nsdhl Nt5c3
Ntaq1 Ntn1 Nuak2 Nudt12 Nudt21 Nup160 Nup210l Nus1 Oas1b Ogfod1 Olfm4 Olr1 Or10a3 Or10ad1 OR10AG1 Or10c1 Or10d3 Or10g3 Or10g6 Or10g9 OR10H2 Or10q1 Or10s1 Or10v1 Or10w1
Or10x1 Or10z1 Or11h4 OR12D3 Or13a1 Or13c3 OR13C8 Or13j1 OR14A2 OR14C36 Or1b1 Or1n1 OR2A1 Or2a12 Or2a14 OR2A2 Or2ag2 OR2AK2 OR2AP1 Or2d3 Or2f2 Or2h1 OR2J2 Or2l13 Or2t35
OR2T5 OR2T7 Or2v2 Or2y1 Or3a1 Or4a15 OR4A16 Or4a47 Or4b1 Or4c11 Or4c12 Or4c15 OR4C45 OR4C46 OR4C6 Or4d10 Or4e1 Or4f17 OR4F29 Or4k1 Or4k15 Or4k2 Or4k5 Or4l1 OR4X2
Or51a7 OR51C1 Or51f1 Or52a5 Or52b2 Or52b6 Or52n2 Or52r1 Or56a3 Or56b1 OR5AC2 Or5al1 Or5an1 Or5b12 Or5b3 Or5d14 Or5d16 Or5d18 Or5d3 OR5H15 Or5i1 OR5K2 Or5k3 OR5K4 OR5L1
OR5M1 Or5m11 Or5m3 Or5m9 OR5P2 OR5T2 OR5T3 OR5W2 Or6b1 Or6b3 Or6c1 Or6c2 Or6c3 Or6c6 Or6c70 Or6c74 Or6c76 Or6k2 OR7D4 OR7E24 OR7G1 OR7G2 Or8a1 Or8b12 Or8d1
Or8d2 OR8G3 OR8G5 OR8H3 Or8i2 Or8k1 Or8k3 OR8K5 Or8u3 Or9g4 OR9G9 Orm2 Osgepl1 Ostn Mia Otud6b Oxnad1 P2ry14 Pank4 Parp16 Parp4 Pate3 Patl1 Pax9 Pbld1
Pcdh10 Pcdh9 Pcdha11 Pcdha4 Pcdha9 Pcdhb12 Pcdhb3 Pcdhb4 Pcdhb5 Pcdhga11 Pcdhga12 Pcdhga3 Pcdhga4 Pde1a Pde6c Peds1 Peli2 Penk Per1 Pfkfb1 Pfkm Pfn4 Pgap1 Pgc Phex
Phf11 Pierce2 Pigc Pik3c2g Pin4 Pitpnm1 Pkd2l2 Pkhd1l1 Pkig Pkn1 Pla2g4c Plaa Pld3 Plin1 Plpp1 Plpp3 Plppr2 Plscr1 Pm20d1 Pmel Pnisr Pnkd Pnma5 Pno1 Pnrc1
Pole2 Polr1a Pot1a Potefam1 Ppm1k Ppp1cb Ppp1r17 Ppp1r1c PPP1R2B Ppp4r3c1 Ppt1 PRAMEF7 Prepl Prkab1 Prkag2 Prl Proc Prps1l1 PRR23B Prss2 Prss58 Psmb7 Ptch2 Ptgr2 Ptprr
Pzp2 Qars1 Qpct Qrfpr Rabepk Rag2 Rasl12 Rbm24 Rbm27 Rbm44 Rbm8a Rbmxl1 RBMY1D Rbpms2 Rcbtb2 Rcor1 Rdh16 REG1A REG1B Rela Reps1 Rgs18 Rgs21 Rgs6 Rhbdf2
Rhog Rhou Ripply2 Rlbp1 Rlig1 Rmp64 RNF113A Rnf128 Rnf138 Rnf150 Rnf4 Rnf6 Rngtt Rora Rpl15 Rpl28 Rpl29 Rpl36al Rplp1 Rpp38 Rragc Rsl1d1 Rsph10b Rsph4a Rtca
S100z Sall3 Samsn1 Sap18 Scn2a Sco2 Scp2d1 Scpppq1 Sec23a Sec31a Sec62 Selenbp1 Selenoi Selenop Selenot Sema3a SERPINA1 SERPINA3 Serpinb2 SERPINB3 Serpinb6a Serpinb9 Serpini2 Sft2d1 Sgcg
Sgcz Sgpp2 Sh2d1b1 Sh3d19 Shkbp1 Siah3 Sirpb1a Sirt7 Ska1 Skida1 Slc17a3 Slc22a13 SLC22A9 Slc25a17 Slc25a30 Slc25a5 Slc28a2 SLC60A2 Slc6a20b Slc6a9 SLCO1A2 SLCO1B1 SLCO6A1 Slitrk1 Smco1
Smco2 Smim40 Smndc1 Smox Snapc1 Snx19 Sorbs2 Sos1 Sox4 Sp9 Spag17 Spam1 Spata25 SPATA31F1 Spata31g1 Spata46 Spata7 Spata9 Spatc1 Spats2 SPIN2B Spink5 Spink7 SPINK9 Spmip11
Spop Sppl2a Sqor Srek1ip1 Srfbp1 Srms Ssbp3 SSX4B Stard7 Stimate Stk24 Stk25 Stk4 Stx19 Stx8 Sulf1 Sult1e1 Sult2a1 Sumf1 Supt16 Supt4a Surf6 Sycp3 Syt3 TAAR8
Tac2 Taf5 Taf6 Taf7 Tafa1 TAS2R10 TAS2R13 TAS2R14 Tas2r142-ps5 Tas2r146-ps1 TAS2R7 Tasor Tatdn2 Tbce Tceal6 TCL1B TCP10L Tctn1 Tectb Tefm Tekt5 Polk Tent5d Terf2 Tet3
Tfap2b Tfdp2 Tfeb Tfrc Tgfbrap1 Thoc1 Tlr4 Tlr8 Tm9sf4 Tmco2 Tmeff2 Tmem106b Tmem160 Tmem167 Tmem232 Tmem260 Tmem53 Tmem69 Tmem74 Tmem79 Tmem8b Tmigd3 Tmprss11e Tmprss6 Tmprss7
Tnfrsf21 Tnfsf15 Tnr Top2a Tpbg Trat1 Trdn Trem1 Treml4 Triap1 Trim29 Trim31 Trim43b Trim44 Trit1 Trmt13 Trp53rkb Ttc8 Tti2 Ttl Ttr Tubb4a Uba3 Ubl4a Ubp1
Ubxn11 Ufc1 Ugt1a6a Ugt1a7c Ugt2a2 Ugt3a2 Unc80 Upf3b Usp11 Usp44 Uxt Vezt VN1R4 VN1R5 Vpreb1a Vps25 Vps45 Vsnl1 Vstm2a Vta1 Vxn Wac Washc3 Wdr1 Wdr13
Wdr27 Wdr44 Wdr47 Wdtc1 Wnt11 Wwp2 Xbp1 Xcl1 Xcr1 Xrcc6 YAE1 Ypel1 Ypel5 Ythdc2 Zc3h12b Zdhhc13 Zfp207 Zfp212 Zfp37 Zfp536 Zfp69 Zfp711 Zfp775 Zfp800 Zfp804a
Zfpl1 Zkscan1 ZNF233 ZNF334 ZNF34 ZNF429 ZNF558 ZNF597 ZNF665 ZNF724 ZNF780A ZNF839 Zscan26 Zwilch
